Organism: Schizosaccharomyces pombe
Source: PomBase single-locus phenotype annotations

Genes whose perturbation gives this phenotype (1):
- ubr1 (N-end-recognizing protein, UBR ubiquitin-protein ligase E3 Ubr1): ubr1delta (deletion, Western blot assay) PMID:23348717

Phenotype: normal protein degradation via N-end rule pathway during vegetative growth
A cellular process phenotype observed in the vegetative growth phase of the life cycle in which ubiquitin-dependent protein degradation via the N-end rule pathway is normal (i.e. indistinguishable from wild type). In the N-end rule pathway, destabilizing N-terminal residues (N-degrons) in substrates are recognized by E3 ligases (N-recognins), whereupon the substrates are linked to ubiquitin and then delivered to the proteasome for degradation.
Identifier: FYPO:0003299
Synonyms: normal ubiquitin-dependent protein breakdown via the N-end rule pathway during vegetative growth; normal ubiquitin-dependent protein catabolic process via the N-end rule pathway during vegetative growth; normal ubiquitin-dependent protein catabolism via the N-end rule pathway during vegetative growth; normal ubiquitin-dependent protein degradation via the N-end rule pathway during vegetative growth
Parent terms: is a normal protein degradation
